Gene list: NCI-H2110
Species: Homo sapiens
Database: Harmonizome dataset Klijn et al., Nat. Biotechnol., 2015 Cell Line Gene Mutation Profiles
Description: disease: non-small cell lung cancer (lung primary) (Cell Line Ontology, CLO_0008054)
Set type: cell line
Association: gene-cell line associations by mutation of gene in cell line
Measurement: single nucleotide polymorphism by microarray

Genes (539):
ABCA1, ABCC1, ABCC3, ABCD4, ABHD3, ABL1, ABL2, ABTB2, ACADM, ADAM17, ADAT3, ADCK1, AEBP2, AFMID, AKR1C3, ALDH16A1, ALG13, ALPG, AMACR, ANAPC10, ANKMY1, ANKRD13D, ANKS1A, AP1B1, AP2A1,
APBA2, ARAP1, ARFGEF2, ARHGAP17, ARHGAP35, ARHGEF17, ARHGEF7, ARID1A, ARID1B, ASB3, ASXL1, ATAD1, ATAD2B, ATAD5, ATG9A, ATM, ATMIN, ATN1, ATP13A2, ATXN1L, B4GALNT2, BANK1, BBS10, BICD2, BIK,
BIN1, BIRC3, BLTP1, BLTP2, BLZF1, BMP1, BRD1, BRD10, BRD9, BTBD7, BTN3A3, C11orf24, C21orf58, C22orf39, CACTIN, CAMK2D, CAMTA2, CBLB, CCDC137, CCDC174, CCDC66, CD82, CDC42BPA, CDCA7L, CDV3,
CELSR1, CELSR2, CENPA, CEP164, CEP250, CERS4, CFAP157, CHCHD1, CHD7, CHL1, CLASP2, CLGN, CLINT1, CNNM4, CPAP, CPLANE1, CPNE8, CPT1B, CPT1C, CR1L, CRYBG2, CRYBG3, CRYZL1, CTSZ, CUL2,
CUX1, CWC27, DAXX, DCK, DDX59, DEGS1, DENND1A, DENND1B, DENND4A, DGKH, DGKQ, DGKZ, DHDDS, DHRS1, DIPK1B, DIS3L, DISP1, DMBT1, DMPK, DMTF1, DNAAF9, DNAH2, DNAJB1, DNAJC11, DNMT1,
DNMT3A, DOCK5, DOP1A, DRC2, DSP, DST, DUS3L, DYNC1H1, DYSF, EIF2AK3, EPB41L1, EPB41L5, EPHA2, EPN3, EPOP, EPRS1, ERBB2, ERBB3, ESPN, ESYT2, ESYT3, EXOC3L4, FAM168B, FBXL17, FBXO3,
FBXW7, FCHSD2, FGFR4, FGFRL1, FLNC, FMNL1, FMNL3, GALNT13, GBA2, GBF1, GBP6, GCNT3, GDI1, GDPGP1, GEMIN2, GEMIN6, GHDC, GJC1, GLP2R, GMDS, GPKOW, GPR37, GPR75-ASB3, GRAMD1C, GRK2,
GZMH, H1-4, HABP4, HACL1, HAT1, HDHD5, HEATR5A, HELZ2, HERC1, HERC2, HHIPL2, HK2, HKDC1, HOOK2, HPS3, HSPG2, HTT, HYCC2, ID1, IFIH1, IFT140, IFT56, IGFBP2, IGHMBP2, IL10RB,
IL1R2, INAFM1, INPPL1, IPO8, IQCE, IQGAP1, IRF9, IRS1, ITGA2, ITGA2B, ITGB1, ITGB4, ITPKB, ITPKC, JKAMP, JMJD7, JPH1, KDM5B, KEAP1, KIAA0513, KIF24, KIF7, KLC3, KLHL42, KLRC1,
KRT5, KRT75, LAD1, LAMA5, LARP1, LARP4B, LARP6, LATS1, LGALS9, LIMCH1, LINC02874, LONRF1, LPIN1, LRP5L, LRP8, LSM8, LURAP1L, LZTS2, MAGOHB, MAP3K2, MARCHF8, MARF1, MARK2, MBD3, MED14,
MED7, MEIS2, MFSD11, MGRN1, MIA3, MIB2, MIEN1, MINDY4, MIOS, MKLN1, MNAT1, MPV17, MRE11, MROH6, MRPL32, MRPL55, MSRB2, MTARC1, MTMR11, MTOR, MUC16, MUC2, MUC20, MUM1, MXRA8,
MYCBP2, MYCL, MYO18A, MYPN, NALCN, NCOA1, NDUFA11, NES, NFKBID, NGRN, NHSL3, NIPAL1, NNT, NOAZFP, NOL10, NOS1AP, NOTCH1, NPAT, NRF1, NUB1, NUMA1, NUP205, NUP210, NUTM1, PACSIN1,
PARP4, PAXBP1, PCDHB2, PCDHB5, PCNX3, PCSK7, PDE4B, PDE9A, PDLIM5, PDP1, PDPK1, PEX16, PGD, PGGHG, PGPEP1, PHF20, PHF20L1, PIK3R3, PJA2, PKD1L2, PKP2, PKP4, PLA2G15, PLAA, PLAU,
PLCB3, PLEKHA6, PLOD2, PLPP6, PLXND1, POC1B, POC1B-GALNT4, POLD1, POPDC1, PPFIA3, PPIL4, PRDM2, PRDM8, PRIMPOL, PRPF39, PRR14, PRRC2B, PRRC2C, PRRT4, PTPN13, PUF60, PWWP2B, RAB11FIP5, RAB34, RAI1,
RALA, RB1, RBAK, RBM19, RCC1L, RCCD1, RECQL4, RETSAT, RGL4, RHBDF2, RIT1, RMI1, RNF213, ROBO1, RPAP1, RPGR, RPIA, RPS6KC1, RTTN, SACK1D, SACK1F, SACS, SANBR, SASH1, SASS6,
SAV1, SCAF11, SCG2, SCMH1, SCPEP1, SCRIB, SDHC, SEC23IP, SEC31A, SECISBP2L, SELENOT, SEPHS2, SEPTIN3, SERINC3, SETD2, SETD3, SHANK3, SIGMAR1, SIL1, SIX5, SLC12A7, SLC23A2, SLC35G2, SLC44A5, SLC46A3,
SLC4A11, SLC5A10, SLC6A9, SLC75A1, SLC7A2, SLC9A6, SLCO4A1, SMARCA2, SMCR8, SMG1, SMG7, SNAPC4, SNRNP200, SNX14, SNX15, SOX18, SP2, SPAG5, SRGN, SRP72, SRSF11, SRXN1, SSH2, SSRP1, STK17B,
STYX, SUPT5H, SYNE1, TACC1, TASP1, TBC1D8, TBCE, TBKBP1, TCHP, TCOF1, TECPR2, TESK1, TESMIN, TET1, TET3, TEX10, TGFBRAP1, THOP1, THSD4, THUMPD2, TLN1, TMCC1, TMEM109, TMEM168, TNFAIP3,
TNFRSF10B, TNFRSF1A, TNKS, TNRC18, TNRC6B, TP53, TRAFD1, TRAK2, TRAPPC10, TRAPPC8, TREML4, TRIM24, TRIM39, TRIM39-RPP21, TRIM59, TRMT44, TRPM7, TRPV3, TSC22D1, TSEN34, TSPYL2, TTC13, UBAC1, UBE2J1, UBE3A,
UBN2, UBR4, UBR5, UNKL, UQCRC1, URGCP, USF1, USF3, USP15, USP24, USP32, USP33, USP34, USP49, UTP20, VPS13B, VPS26B, VPS35, VPS4A, VPS9D1, VSIG10, WARS2, WDPCP, WDR11, WDR24,
WWP2, XPO7, XRCC3, XRCC5, YBX1, YEATS2, YIPF4, YTHDC1, YTHDF2, ZC3H12C, ZC3HC1, ZDHHC4, ZFAT, ZFYVE28, ZGPAT, ZHX1, ZIC4, ZMIZ2, ZMYM1, ZNF16, ZNF197, ZNF219, ZNF275, ZNF407, ZNF438,
ZNF480, ZNF529, ZNF530, ZNF587, ZNF594, ZNF7, ZNF75D, ZNF780A, ZNF8, ZNF875, ZSCAN2, ZSWIM5, ZXDA, ZYG11A
